Organism: Homo sapiens
Source: DisGeNET, all sources
Class: Disease or Syndrome; Congenital Abnormality

Score 0.3 or more (3):
ELP1 SPTLC2 SPTLC1

Score below 0.1, mostly text-mined (49):
- GLA (galactosidase alpha)
- MAOA (monoamine oxidase A)
- NGF (nerve growth factor)
- SLC6A4 (solute carrier family 6 member 4)
- TNFSF11 (TNF superfamily member 11)
- TUBA1B (tubulin alpha 1b)
- APOE (apolipoprotein E)
- BCHE (butyrylcholinesterase)
- BGLAP (bone gamma-carboxyglutamate protein)
- CEACAM1 (CEA cell adhesion molecule 1)
- DST (dystonin)
- CD36 (CD36 molecule (CD36 blood group))
- ESR1 (estrogen receptor 1)
- FKBP4 (FKBP prolyl isomerase 4)
- GCG (glucagon)
- HCRT (hypocretin neuropeptide precursor)
- HMGCS2 (3-hydroxy-3-methylglutaryl-CoA synthase 2)
- HNRNPA1 (heterogeneous nuclear ribonucleoprotein A1)
- ICAM1 (intercellular adhesion molecule 1)
- KRT7 (keratin 7)
- NOS1 (nitric oxide synthase 1)
- NOVA1 (NOVA alternative splicing regulator 1)
- NTRK2 (neurotrophic receptor tyrosine kinase 2)
- SERPINA1 (serpin family A member 1)
- PRRX1 (paired related homeobox 1)
- S100A12 (S100 calcium binding protein A12)
- CXCL12 (C-X-C motif chemokine ligand 12)
- SOD3 (superoxide dismutase 3)
- TAL1 (TAL bHLH transcription factor 1, erythroid differentiation factor)
- TNF (tumor necrosis factor)
- VDR (vitamin D receptor)
- CTNNAL1 (catenin alpha like 1)
- DLK1 (delta like non-canonical Notch ligand 1)
- PROM1 (prominin 1)
- MSC (musculin)
- TECPR2 (tectonin beta-propeller repeat containing 2)
- ACTL7B (actin like 7B)
- ACTL7A (actin like 7A)
- KDELR2 (KDEL endoplasmic reticulum protein retention receptor 2)
- STMN2 (stathmin 2)
- ELP4 (elongator acetyltransferase complex subunit 4)
- SCLY (selenocysteine lyase)
- ELP3 (elongator acetyltransferase complex subunit 3)
- ELP2 (elongator acetyltransferase complex subunit 2)
- LSM2 (LSM2 homolog, U6 small nuclear RNA and mRNA degradation associated)
- GER (Gastroesophageal reflux)
- RBM24 (RNA binding motif protein 24)
- HNRNPA1P10 (heterogeneous nuclear ribonucleoprotein A1 pseudogene 10)
- DBIL5P2 (diazepam binding inhibitor-like 5 pseudogene 2)

Disease: Dysautonomia, Familial
UMLS: C0013364
